Organism: Homo sapiens
Source: Enrichr library HuBMAP ASCTplusB augmented 2022
Set type: marker genes of a cell type
Resource: https://hubmapconsortium.github.io/ccf-asct-reporter/

Genes (103):
ABCA6, ABCA9, ADAM29, AICDA, C16orf54, C5AR2, CA5A, CABP4, CACNA1A, CCL16, CCL22, CCR4, CD3G, CD84, CIITA, CLEC7A, CNR2, CPA3, CSF2RA, CTD-2521M24.4, DACH1, FCAR, FCRL2, FFAR4, FLT1,
FRK, GPR82, GRM6, GZMK, HAMP, HLA-DQA1, HNRNPA1P54, HSD17B2, IDO2, IGSF6, IL12RB1, ITK, KCNMB1, KIT, KLHL33, KLHL6, KLRD1, KYNU, LAIR1, LAX1, LILRA2, LILRA5, LINC02898, LRRC74B, LY9,
MAS1, MEFV, METTL21EP, MOGAT3, MS4A2, MTHFD2P1, MX2, NANOG, NOS1, NPFFR1, NWD1, P2RX7, PBX1, PCDHB1, PLA2G2C, PPIAL4G, PTGIR, PYHIN1, RAPGEF4, RARB, RHD, RP11-1016B18.1, RP11-153I24.5, RP11-15G8.1, RP11-307A17.2,
RP11-386I23.1, RP11-402K9.1, RP11-44F14.1, RP11-646I6.3, SAG, SCML4, SCRG1, SHISAL2A, SIGLEC8, SLAMF6, SLFN12L, SPIB, SPN, ST6GALNAC3, ST8SIA1, TBC1D27P, TLR10, TMTC1, TOGARAM2, TPSAB1, TTC16, VENTX, WFDC1, YWHAQP5, ZC3H12D,
ZNF665, ZNF704, ZNF99

Set: Mast cell - Kidney
